# ATOVAQUONE

Organism: Homo sapiens
Source: Probes & Drugs

Targets (11):
- HIF1A (hypoxia inducible factor 1 subunit alpha): biochemical pActivity 5.2
- MEN1 (menin 1): biochemical pActivity 5.0
- FFP: biochemical pActivity 4.8
- RORC (RAR related orphan receptor C): biochemical pActivity 5.4
- LMNA (lamin A/C): biochemical pActivity 5.2
- CYP1A2 (cytochrome P450 family 1 subfamily A member 2): biochemical pActivity 5.0
- MAPT (microtubule associated protein tau): biochemical pActivity 5.0
- KMT2A (lysine methyltransferase 2A): biochemical pActivity 5.0
- CYP2C9 (cytochrome P450 family 2 subfamily C member 9): biochemical pActivity 5.7
- HPGD (15-hydroxyprostaglandin dehydrogenase): biochemical pActivity 4.4
- TSHR (thyroid stimulating hormone receptor): biochemical pActivity 5.4
